Gene list: SELF-REPORTED RISK-TAKING BEHAVIOUR
Species: Homo sapiens
Database: Enrichr library GWAS Catalog 2025
Set type: genes mapped to variants associated with a trait
Resource: https://www.ebi.ac.uk/gwas

Genes (27):
- KHK (ketohexokinase)
- CALB2 (calbindin 2)
- NFAT5 (nuclear factor of activated T cells 5)
- TBC1D5 (TBC1 domain family member 5)
- CYP7B1 (cytochrome P450 family 7 subfamily B member 1)
- OR14J1 (olfactory receptor family 14 subfamily J member 1)
- PRIMA1 (proline rich membrane anchor 1)
- POM121L2 (POM121 transmembrane nucleoporin like 2)
- SDCCAG8 (SHH signaling and ciliogenesis regulator SDCCAG8)
- TET2 (tet methylcytosine dioxygenase 2)
- DUSP26 (dual specificity phosphatase 26)
- SIX3 (SIX homeobox 3)
- PDGFD (platelet derived growth factor D)
- AKT3 (AKT serine/threonine kinase 3)
- ZBTB10 (zinc finger and BTB domain containing 10)
- NEGR1 (neuronal growth regulator 1)
- CDH23 (cadherin related 23)
- TCF4 (transcription factor 4)
- CGREF1 (cell growth regulator with EF-hand domain 1)
- ARMC2 (armadillo repeat containing 2)
- DENND1A (DENN domain containing 1A)
- CASP12 (caspase 12 (gene/pseudogene))
- SOX2 (SRY-box transcription factor 2)
- FOXP2 (forkhead box P2)
- INSYN1 (inhibitory synaptic factor 1)
- ZNF362 (zinc finger protein 362)
- CADM2 (cell adhesion molecule 2)
